Organism: Homo sapiens
Source: Enrichr library BioPlanet 2019
Set type: genes taking part in a curated pathway
Resource: https://tripod.nih.gov/bioplanet/

Genes (9):
ATM, ATR, ATRIP, CCNB1, CDC25C, CDK1, CHEK1, CHEK2, WEE1

Gene list: G2/M DNA damage checkpoint
